Organism: Homo sapiens
Source: Orphanet rare diseases and associated genes

Associated genes (1):
- PTH1R (parathyroid hormone 1 receptor): disease-causing germline mutation(s), PMID:9832466 PMID:9745456 PMID:9649554

Disease: Blomstrand lethal chondrodysplasia
Blomstrand lethal chondrodysplasia (BLC) is a neonatal osteosclerotic dysplasia characterized by advanced endochondral bone maturation, very short limbs, dwarfism and prenatal lethality.
Identifier: ORPHA:50945
Parent terms: is a Neonatal osteosclerotic dysplasia; is a Syndromic genetic cataract; is a Syndromic cataract
